Organism: Homo sapiens
Source: Enrichr library Rare Diseases GeneRIF ARCHS4 Predictions
Set type: genes associated with a disease
Resource: https://www.ncbi.nlm.nih.gov/gene/about-generif

Genes (200):
ABTB1, ACSL1, ADAM8, ADCY7, ADGRE2, ADGRE5, ADGRG3, AKNA, ALOX5, AOAH, AP5B1, APBB1IP, APOBEC3A, APOBR, APOL6, AQP9, ARAP1, ARHGAP25, ARHGAP27, ARHGAP30, ARHGAP4, ARHGAP45, ARHGAP9, ARHGEF1, ARRB2,
ATG16L2, BCL3, BTN3A1, C5AR1, CASP1, CASP4, CCDC88B, CCR1, CD300LB, CD37, CD4, CD53, CDC42SE1, CEACAM3, CFP, CLEC4E, CLEC7A, CORO1A, CSF2RB, CSK, CTSS, CXCR1, CXCR2, CYBA, CYP4F3,
CYTH1, CYTH4, DENND1C, DOCK2, DOCK8, DOK3, DPEP2, EFHD2, ELF4, EVI2B, FCGR3A, FCGRT, FGD2, FGD3, FGR, FMNL1, FPR1, FPR2, GBP2, GLT1D1, GMIP, GNAI2, GPSM3, GRK2, HCK,
HCLS1, HK3, HLA-A, HLA-B, HLA-C, HLA-E, HRH2, ICAM3, IL10RA, IL16, IL17RA, IL6R, IRF1, IRF9, ITGAM, ITGAX, JAK3, JAML, KLF13, LAPTM5, LCP1, LCP2, LGALS9, LILRA2, LILRA5,
LILRA6, LILRB2, LILRB3, LITAF, LRG1, LRRC25, LSP1, LYN, MMP25, MOB3A, MPEG1, MVP, MX2, MXD1, MYD88, MYO1F, MYO1G, NADK, NBEAL2, NCF1, NCF1B, NCF1C, NCF2, NCF4, NCKAP1L,
NFAM1, NLRC5, NOD2, OSCAR, P2RY13, PARP10, PARVG, PIK3AP1, PIK3CD, PIK3R5, PILRA, PLBD1, PLCB2, PLEKHO2, PPM1M, PPP1R18, PRKCD, PSD4, PSTPIP1, PTAFR, PTK2B, PTPN6, PTPRC, RAC2, RASAL3,
RASGRP4, RASSF5, RGS14, RHOG, RIN3, RIPOR2, RNF149, RPS6KA1, SASH3, SBNO2, SECTM1, SELPLG, SH3BP1, SHKBP1, SIGLEC14, SIGLEC5, SIGLEC9, SIPA1, SIRPB1, SIRPB2, SLC12A9, SMAP2, SPI1, SQOR, STAT6,
STX11, STXBP2, SUN2, TAGAP, TAP1, TCIRG1, TFEB, TGFB1, THEMIS2, TLR2, TLR8, TMEM127, TNFRSF10C, TNFRSF14, TNFRSF1B, TNIP1, TREML2, TRIM22, TYMP, VASP, VAV1, VSIR, WAS, WIPF1, ZDHHC18

Gene list: Toxic epidermal necrolysis
